# ctd

Organism: Homo sapiens
Source: Harmonizome dataset GeneRIF Biological Term Annotations
Set type: biological term
Association: gene-biological term associations from literature-supported statements describing functions of genes
Measurement: association by literature curation

Genes (40):
CCNT1, MCM10, CDK7, FUS, MED26, CCNT2, RNU2-1, POLA1, SYMPK, TGFB2, GTF2F1, MAD1L1, POLR2A, BRD4, RIGI, COMP, TBP, BRCA1, APOBEC3G, DNAJB1, PCIF1, CRYGD, TP53, CDKN1A, ADARB1,
HSPA4, GTF2H4, CDK9, SSU72, NSD1, EGFR, CDK8, POLR2B, TBX1, TYMS, CDK12, TAF7, IWS1, CDK2, GRIA1
